Organism: Homo sapiens
Source: GenCC gene-disease validity submissions

Genes (1):
- NLRC4 (NLR family CARD domain containing 4): strong (autosomal dominant, Labcorp Genetics (formerly Invitae)) PMID:25385754; supportive (autosomal dominant, Orphanet) PMID:25385754 PMID:28957823

Disease: familial cold autoinflammatory syndrome 4
Identifier: MONDO:0014498
